# X-linked keratosis follicularis spinulosa decalvans

Organism: Mus musculus
Source: Alliance of Genome Resources disease annotations
Evidence codes: IEA electronic annotation

A keratosis follicularis spinulosa decalvans that has material basis in mutation in the MBTPS2 gene.

Associated genes (1):
- Mbtps2 (membrane-bound transcription factor peptidase, site 2): implicated via orthology, IEA based on MBTPS2 (Hsa)

Identifier: DOID:0080754
Synonyms: keratosis follicularis spinulosa decalvans cum ophiasi; KFSDX
Parent terms: is a X-linked recessive disease; is a keratosis follicularis spinulosa decalvans
